Organism: Xenopus laevis
Source: Xenbase phenotype annotations

Genes whose perturbation gives this phenotype (2):
- sipa1l3.L (signal induced proliferation associated 1 like 3 L homeolog): morpholino injection PMID:27993984
- sipa1l3.S (signal induced proliferation associated 1 like 3 S homeolog): morpholino injection PMID:27993984

Phenotype: abnormal retinal ganglion cell layer morphology
Any unspecified morphological anomaly of the retinal ganglion cell layer, such as, for example, abnormal shape or colour.
Identifier: XPO:0102939
Synonyms: abnormal morphology of retinal ganglion cell layer
